Organism: Homo sapiens
Source: Gene Ontology annotations
Aspect: biological process
Evidence codes: IMP mutant phenotype

Genes annotated directly (2):
- NKX2-5 (NK2 homeobox 5): involved in, IMP PMID:20807224
- ZFPM2 (zinc finger protein, FOG family member 2): involved in, IMP PMID:20807224

GO term: right ventricular cardiac muscle tissue morphogenesis
The process in which the anatomical structures of the right cardiac ventricle muscle are generated and organized.
Identifier: GO:0003221
Synonyms: right ventricle myocardium morphogenesis
Parent terms: is a ventricular cardiac muscle tissue morphogenesis; part of cardiac right ventricle morphogenesis
